# synapse maturation

Organism: Bos taurus
Source: Gene Ontology annotations
Aspect: biological process
Evidence codes: IBA biological aspect of ancestor; IEA electronic annotation

The process that organizes a synapse so that it attains its fully functional state. Synaptic maturation plays a critical role in the establishment of effective synaptic connections in early development.

Genes annotated directly (3):
- SEZ6 (seizure related 6 homolog): involved in, IBA; IEA
- SEZ6L2 (seizure related 6 homolog like 2): involved in, IBA; IEA
- PALM (paralemmin): involved in, IBA; IEA

Genes annotated directly: involved in, IEA (4):
CX3CR1, IGSF21, ROBO2, SEZ6L

Identifier: GO:0060074
Synonyms: synaptic maturation
Parent terms: is a developmental maturation; is a synapse organization; part of nervous system development
